mitotic spindle assembly
Xenopus tropicalis, Gene Ontology annotations

Mitotic bipolar spindle assembly begins with spindle microtubule nucleation from the separated spindle pole body, includes spindle elongation during prometaphase, and is complete when all kinetochores are stably attached the spindle, and the spindle assembly checkpoint is satisfied.

Identifier: GO:0090307
Synonyms: spindle assembly involved in mitosis
Parent terms: is a mitotic spindle organization; is a spindle assembly; part of mitotic sister chromatid segregation
Child terms with annotated genes: mitotic spindle midzone assembly (7)
Aspect: biological process
Evidence codes: IBA biological aspect of ancestor; IEA electronic annotation; ISS sequence or structural similarity

Genes annotated directly (4):
- kif11 (kinesin family member 11): acts upstream of or within, ISS | involved in, IBA
- bccip (BRCA2 and CDKN1A interacting protein): acts upstream of or within, ISS
- spice1 (spindle and centriole associated protein 1): acts upstream of or within, IEA | involved in, IBA
- abraxas2 (abraxas 2, BRISC complex subunit): acts upstream of or within, ISS | involved in, IBA

Genes annotated directly: involved in, IBA (9):
- abraxas1 (abraxas 1, BRCA1 A complex subunit)
- tpx2 (TPX2, microtubule-associated)
- mzt1 (mitotic spindle organizing protein 1)
- map9 (microtubule associated protein 9)
- kif20b (kinesin family member 20B)
- arhgef10 (Rho guanine nucleotide exchange factor 10)
- kif3b (kinesin family member 3B)
- znf207 (zinc finger protein 207)
- clasp1 (cytoplasmic linker associated protein 1)

Further genes annotated to more specific terms (7):
map10, aurkb, racgap1.2, kif23, racgap1, prc1.2, prc1
